Organism: Mus musculus
Source: miEAA, GO Annotations indirect mature

microRNAs (12):
- mmu-miR-19a-3p
- mmu-miR-223-3p
- mmu-miR-30e-5p
- mmu-miR-15a-5p
- mmu-miR-24-3p
- mmu-let-7b-5p
- mmu-miR-124-3p
- mmu-miR-183-5p
- mmu-miR-26a-5p
- mmu-miR-449a-5p
- mmu-miR-362-5p
- mmu-miR-26b-5p

microRNA set: formation of radial glial scaffolds (GO:0021943)
